Organism: Rattus norvegicus
Source: Alliance of Genome Resources disease annotations
Evidence codes: IEA electronic annotation

Associated genes (1):
- Twnk (twinkle mtDNA helicase): implicated via orthology, IEA based on TWNK (Hsa), Twnk (Mmu), mtDNA-helicase (Dme)

Disease: autosomal dominant progressive external ophthalmoplegia with mitochondrial DNA deletions 3
A chronic progressive external ophthalmoplegia that has material basis in heterozygous mutation in the TWNK gene on chromosome 10q24.31.
Identifier: DOID:0111520
Synonyms: PEOA3; progressive external ophthalmoplegia, autosomal dominant 3
Parent terms: is a autosomal dominant disease; is a chronic progressive external ophthalmoplegia
